Transcription factor: BATF (basic leucine zipper ATF-like transcription factor)
Species: Homo sapiens
Database: ChEA3 tissue library, lymphatic
Content: genes co-expressed with the factor in samples of this tissue

Co-expressed genes (300):
ICAM3, VSTM2B, HTRA2, HCST, PIM2, CCDC167, MYO7A, VAMP8, CXXC1, PHF21B, APOBEC3H, PTPRCAP, FERMT3, SLC25A19, PARD6A, TWF2, NSMCE1, SLC2A5, PRDM15, SNRPD2, PIH1D1, JAK3, KRI1, OTUD5, BCL2A1,
OTUB1, RP11-493L12.6, PDCD1, CHKB-CPT1B, POP5, CDK5RAP1, ACAP1, GMFG, USP4, DDX41, SKAP1, NCAPH2, MTMR14, CPT1B, PSMB10, CTA-714B7.4, IRF3, MEI1, PSTPIP1, DALRD3, THYN1, BIK, CORO1A, ARHGDIB, REEP4,
TRAPPC1, TMEM243, PSME1, ZAP70, USP39, MUTYH, GTF3A, PDRG1, CARMIL3, MAP4K1, GRIPAP1, TMEM138, RANGRF, IGFLR1, ARMC7, IL16, COX7BP1, UXT, INTS9, ARHGAP9, DENND1C, GSTK1, PPM1M, SEPTIN1, IGLJ1,
PSMB8, RPUSD4, DOK2, TNFAIP8, ERVV-1, GALM, TRABD, PSMB9, HAUS8, SS18L2, SUGP1, CARD11, FLT3LG, NECAP2, TRMT2A, PIF1, TRAF3IP3, CEACAM21, IMP4, C1orf50, TFPT, ZNF202, LPCAT4, TRA2A, CAPZB,
SGF29, TBC1D10C, C11orf98, RGS14, TREX1, RANBP3, TRAIP, POLD1, PRKXP1, CD53, TOE1, DUSP15, AUP1, NAALADL1, ANP32E, GATA3, PPIH, DDX39A, HCLS1, YJU2, ARPC4, CCDC12, ARPC2, ATOX1, WDR4,
MRPL39, PLA2G2D, PLCD1, EXOSC5, MTFP1, NOSIP, MIF4GD, WDR83, PBDC1, ANKZF1, RAC2, MAT2B, RBM34, PCED1B, EHD1, NAA80, MRPL47, STYXL1, CCR10, ADAMDEC1, ICOS, NAPSA, SURF2, PQBP1, ARPC5L,
PSMD6, JMJD6, SHLD1, ARHGAP33, RP5-1056L3.3, TACC3, H2AB1, CACNA2D4, PRMT2, AIP, ACTR5, KCNAB2, CD52, NXT2, PPP4R4, PCGF1, ESS2, IL12RB1, TNFRSF4, DEF6, SNX17, NPRL2, TRNAU1AP, TRAPPC6A, ZNF212,
ANO9, PTPN7, RPS6KA1, KRTAP29-1, UBE2F, PNMA5, GPSM3, TYROBP, RP11-341D18.5, NUP210P1, IGHA2, BUD31, ABRACL, SNRPA1, GOLGA8A, NHEJ1, MRPL53, CARD16, SRRT, RRP9, CSK, OR7E25P, PSD, NOC4L, STXBP2,
EIF1, APBA3, LETMD1, ILKAP, IGLV6-57, EXOSC8, FDXACB1, SAMD10, RP4-583P15.15, DENND2D, TESPA1, FAHD2B, LYG1, FGD3, RAB33A, TUBA4A, LAS1L, STAMBPL1, TMCO6, METTL3, RP11-578O24.2, XAB2, IFNA21, UNC13D, ABCA7,
CHCHD6, RP11-118H4.3, EIPR1, SLC25A26, GOLGA8B, CTRL, UBE2L6, TSTD1, PYCR2, ADPRS, FXYD5, PPP1CA, ELL3, DERL2, HLA-DPA3, KLHL6, THOC6, BIN2, FARSA, MBD2, DNAJC4, ATP5MC2, FEM1AP1, IGHJ3P, QARS,
C2CD2L, BCCIP, YWHAB, CCDC163, DMAP1, CCDC137, EIF3L, PDE6B, EXOSC7, RNF167, SH3GL1P3, CUTC, SAMD7, GGT4P, HMGB1P17, MRM1, AEN, TNFRSF25, ARHGAP30, SLC38A5, GIMAP7, RASSF1, NFATC2IP, LMTK3, ZNF622,
HPS1, LBHD1, MBD1, CUTA, SGSM3, TBCC, MIER1, MBIP, LRRC23, NR2C2AP, PMF1, POLR3GL, MAGEA9, CDK11A, RP11-393B14.2, MAGOH, RNF113A, GPX7, BST2, SNRPA, MPHOSPH6, PPCDC, TEX264, DAZAP1, XXBAC-B33L19.10
